GO term: androgen binding
Species: Bos taurus
Database: Gene Ontology annotations
Description: Binding to an androgen, a male sex hormone.
Identifier: GO:0005497
Parent terms: is a hormone binding
Aspect: molecular function
Evidence codes: IEA electronic annotation

Genes annotated directly (1):
- AR (androgen receptor): enables, IEA
